GO term: antigen processing and presentation of exogenous peptide antigen via MHC class I
Species: Macaca mulatta
Database: Gene Ontology annotations
Description: The process in which an antigen-presenting cell expresses a peptide antigen of exogenous origin on its cell surface in association with an MHC class I protein complex. The peptide antigen is typically, but not always, processed from a whole protein. Class I here refers to classical class I molecules.
Identifier: GO:0042590
Synonyms: antigen presentation, exogenous antigen via major histocompatibility complex class I; antigen presentation, exogenous antigen via MHC class I; exogenous peptide antigen processing and presentation via MHC class I
Parent terms: is a antigen processing and presentation of peptide antigen via MHC class I; is a antigen processing and presentation of exogenous peptide antigen
Aspect: biological process
Evidence codes: IBA biological aspect of ancestor; IEA electronic annotation

Genes annotated directly (3):
- MFSD6 (major facilitator superfamily domain containing 6): involved in, IBA
- CLEC4A (C-type lectin domain family 4 member A): involved in, IEA
- IFI30 (IFI30 lysosomal thiol reductase): involved in, IEA
